Organism: Saccharomyces cerevisiae S288C
Source: Saccharomyces Genome Database phenotype annotations

Genes whose perturbation gives this phenotype (12):
- ADK1 (adenylate kinase ADK1): null, classical genetics PMID:18433446
- EAF1 (Eaf1p): null, classical genetics, increase in the oxygen consumption rate relative to wt in both glucose- and ethanol-containing media PMID:33253187
- ECL1 (Ecl1p): overexpression, classical genetics, increase in respiratory activity and oxygen consumption is independent of caloric restriction PMID:23047113
- GCR1 (transcription regulator GCR1): null, classical genetics, presence of repressing sugars PMID:17124610
- HAP4 (transcription factor HAP4): overexpression, classical genetics, exponential | Htt103Q, prevents the decline observed in 103Q-expressing cells (exon1 of huntingtin protein containing 103 p PMID:28357370
- POR1 (porin POR1): unspecified, classical genetics, fermentable carbon source | post-diauxic shift, oxygen consumption rate increased relative to wt due to stimulated respiration PMID:38290597
- PPT1 (protein serine/threonine phosphatase): null, classical genetics, basal and maximal oxygen consumption rate is increased relative to wt in both glucose- and ethanol-c PMID:37068581
- PUP2 (proteasome core particle subunit alpha 5): reduction of function, classical genetics, YPG, significantly increased oxygen consumption rate under either succinate or NADH addition in cells gro PMID:40180294
- RHO5 (Rho family GTPase RHO5): activation, classical genetics, minor increase in basal respiratory capacity based on an elevated oxygen consumption rate PMID:40924759; null, classical genetics, increased basal respiratory capacity based on an elevated oxygen consumption rate PMID:40924759
- SIT4 (type 2A-related serine/threonine-protein phosphatase SIT4): null, classical genetics, increase in the oxygen consumption rate relative to wt PMID:32318242
- SNF1 (AMP-activated serine/threonine-protein kinase catalytic subunit SNF1): null, classical genetics, galactose-containing media, increase in the oxygen consumption rate in galactose grown cells PMID:31996377
- TOR1 (phosphatidylinositol kinase-related protein kinase TOR1): null, classical genetics, increase in the oxygen consumption rate relative to wt PMID:32318242

Phenotype: respiratory metabolism: increased
Growth with energy derived from respiration; growth on a non-fermentable carbon source. Examples of non-fermentable carbon sources include glycerol, ethanol, and lactate.
